# HSD11B1

Organism: Homo sapiens
Source: Harmonizome dataset Pathway Commons Protein-Protein Interactions
Set type: interacting protein
Association: protein-protein associations from low-throughput or high-throughput protein-protein interaction data
Measurement: association by data aggregation

hydroxysteroid (11-beta) dehydrogenase 1. The protein encoded by this gene is a microsomal enzyme that catalyzes the conversion of the stress hormone cortisol to the inactive metabolite cortisone. In addition, the encoded protein can catalyze the reverse reaction, the conversion of cortisone to cortisol. Too much cortisol can lead to central obesity, and a particular variation in this gene has been associated with obesity and insulin resistance in children. Mutations in this gene and H6PD (hexose-6-phosphate dehydrogenase (glucose 1-dehydrogenase)) are the cause of cortisone reductase deficiency. Alternate splicing results in multiple transcript variants encoding the same protein.[provided by RefSeq, May 2011] (NCBI Entrez Gene Database, 3290)

Genes (4):
- HNF4A (hepatocyte nuclear factor 4 alpha)
- GKAP1 (G kinase anchoring protein 1)
- CD36 (CD36 molecule (CD36 blood group))
- HNF1A (HNF1 homeobox A)

Link: http://www.ncbi.nlm.nih.gov/gene/3290
